GO term: platelet dense tubular network
Species: Sus scrofa
Database: Gene Ontology annotations
Description: A network of membrane-bounded compartments found in blood platelets, where they regulate platelet activation by sequestering or releasing calcium. The dense tubular network exists as thin elongated membranes in resting platelets, and undergoes a major ultrastructural change, to a rounded vesicular form, upon addition of thrombin.
Identifier: GO:0031094
Parent terms: is a intracellular membrane-bounded organelle
Child terms with annotated genes: platelet dense tubular network membrane (1)
Aspect: cellular component
Evidence codes: IEA electronic annotation; ISS sequence or structural similarity

Genes annotated directly (3):
- F2R (coagulation factor II thrombin receptor): located in, ISS; IEA
- ITPR1 (inositol 1,4,5-trisphosphate receptor type 1): located in, IEA
- SERPINA5 (serpin family A member 5): located in, IEA

Further genes annotated to more specific terms (1):
DMTN
